# PMC10293251-41408 2023 876 MOESM1 ESM.docx-0-AKT2 AKT2

Organism: Homo sapiens
Source: Enrichr library Rummagene kinases
Set type: gene sets mined from supplementary tables of open-access papers
Resource: https://rummagene.com/

Genes (54):
SMC1A, NFE2L2, KDM2B, CXCR4, MYCLP1, TCL1A, CRKL, MYCL, MEF2B, FBXO31, STAT5B, GADD45B, PIK3CA, MAP3K14, FGF6, TNFRSF14, MPL, ESR1, NSD1, SETD2, HSP90AA4P, ARFRP1, IKZF2, CHD2, DUSP2,
AURKA, FANCC, PRDM1, H2AC8, TSC1, CD36, FLT3, IRF8, H2AC4, BLM, MAF, CCND1, EPHA3, SPEN, BTK, HSP90AA1, BCL11B, RB1, BORCS8-MEF2B, CDK4, KLHL6, WDR90, HDAC7, RUNX1, ZNF217,
PAG1, GNAQ, PCLO, PTPN6

Study: PMC10293251
